Organism: Homo sapiens
Source: Harmonizome dataset TISSUES Text-mining Tissue Protein Expression Evidence Scores
Set type: tissue
Association: protein-tissue associations from automated text-mining of biomedical literature
Measurement: association by text-mining

Genes (1642):
LCT, GAST, CCK, CD79A, MLN, SST, GCG, TAC1, HMX1, PYY, INS, SI, ALPL, ALPG, ALPP, ATP12A, ATP4A, PPY, CSN1S1, NTS, SLC10A2, GIP, VIP, ALB, LGR5,
NOD2, KNG1, MUC2, SLC2A2, SLC11A2, CBLIF, TMPRSS15, S100G, LAP3, MPO, GRP, CD4, ANPEP, ALPI, FABP6, HTR3A, HAMP, TREH, CYP3A4, PNLIP, ABCB1, HRH2, CCKAR, GHRL, CDX2,
CFTR, DNAH8, ODC1, CHGA, PCNA, TRPV6, TACR1, LYZ, NR1H4, MEN1, NPC1L1, HEPH, CALB1, HFE, DEFA5, CALCA, MGAM, GOT2, PTGS2, OCLN, SLC26A3, DPP4, MLNR, TNF, ATG16L1,
NPY, TACR2, CYBRD1, SLC15A1, TF, APC, FTL, SOD2, FTH1, LTF, GAL, IGF1, CCL25, MUC3A, CYP7A1, VDR, TLR4, IL1B, SLC40A1, ABCG8, NEUROG3, TP53, GSTA1, FGF19, MUC5B,
TRPV5, APOB, GSTA3, GSTA2, GSTA4, SLC2A5, PDYN, ABCG5, UGT1A10, UGT1A8, ABCC2, UGT1A1, SLC34A2, TFF3, AMY2A, NPS, CASP3, MADCAM1, UGT1A5, TRPC7, UGT1A7, SLC26A6, GLP2R, UGT1A9, PLA2G1B,
UGT1A4, ENO2, KRAS, ABCC3, PTH, GUCY2C, UGT1A3, CDX1, CLPS, HRH3, GPX1, IGHV1-2, NRAS, TACR3, KIT, IRGM, TGM2, CAT, TJP1, HRAS, DCLK1, KLHL27, GANAB, SDF4, LPA,
CCND1, TGFB1, GPX4, MUC6, MNX1, ABCG2, GPX5, CLDN7, ACE, ACP3, IL6, SLC3A1, GLS2, MTTP, ITGAE, GLS, SLC46A1, CLDN1, GGT1, GUSB, RBP1, GPX2, HSD11B2, NPR1, TFF2,
CHAT, SLC60A2, CD34, SLC35A2, GANC, IL10, FOS, CCKBR, ICAM1, CEL, LEP, TLR2, CALB2, SLC51A, RDH11, CLDN3, APOA4, PPIG, DNTT, REG3A, RBP2, MLH1, MSH2, PPARA, ACHE,
POMC, BCHE, CDH1, SLC5A1, GLB1, CRP, SYP, CALM1, CALM3, HRH1, CALM2, OPRM1, B3GAT2, TFRC, PSENEN, SLC6A19, TAP1, CUBN, FOXP3, PDGFRA, NEUROD1, ACTG1, CELA3B, MUC4, DECR1,
BAX, CELA1, KRT20, PLA2G2A, ACTB, FABP2, PIGR, CD68, CLDN4, SLC10A1, GCK, NF1, HNF4A, NT5E, STC1, PTCH1, HMGCR, CHRFAM7A, CYP1A1, CPB1, GLP1R, ABCB11, GOT1, TLR5, CD44,
SLC51B, DEFA6, SOBP, AKT1, PPARG, RAB3D, APOA1, ADA, MUC13, FAM3C, RNASEH2A, SLC5A2, SORBS2, CPA6, OTC, OLFM4, HTR4, SLC9A3, PTGS1, XDH, SULT1A1, ELAVL3, CLDN15, DLD, MYLK,
UGT1A6, SLCO2B1, FABP1, SLC1A5, MYD88, NR0B2, GHSR, CXCL8, HNF1A, NMU, BBS2, FGF7, KRT7, GGH, PDX1, PTK7, TFR2, CD5, SLC22A4, TRAC, TSPO, GPR119, NR1I2, PDZK1, IFITM1,
IL11, ENPEP, SOX9, ZNF135, NLE1, GPBAR1, ABCA1, SLC5A11, JUN, NR1I3, NCAM1, CASR, GSTM2, TCN2, PTGER4, NHERF1, PCLAF, CYP1A2, SLC7A9, TRPV1, SLC39A4, MMP7, SLC30A1, IL2, CMA1,
AQP8, CNR1, SCARB1, ANO1, GNAT3, PAX4, SPINK1, SLC16A1, SLC36A1, CYP27B1, TFF1, ATP7A, G6PC1, SULT1A3, SLC27A4, CES1, SULT1A4, MUC1, TTR, HJV, F2, UGT2B4, GAA, CDKN1A, CYP2B6,
F2RL1, NOS2, CP, HSPA4, PRSS1, SOCS2, MAFA, ARG2, HM13, CEACAM6, CIBAR2, CCL20, EGFR, EPHB2, GABBR1, IL4, CRIP1, IAPP, STOM, GAPDH, FCGRT, TRH, FASLG, ITGA2, GSR,
SOAT2, NOTCH1, RSPO1, REG1A, MOGAT2, SLC30A4, MEP1A, TPH1, SELP, MLX, EDN3, ABCB4, MKI67, CYP2C9, FUT2, NHERF2, HMOX1, SLC6A20, COMT, ADCYAP1, TLR9, PKM, LGALS7, ITGAM, POLG2,
MME, FGF1, IGFBP3, APOC3, ACMSD, ENPP7, TH, SELL, IL1A, SMAD4, MTOR, ABCC4, IHH, HPGDS, CYP2E1, G6PD, ADCY2, KLF5, FFAR1, FGFR4, TUBE1, ADSL, SULT1B1, CHRM3, EZR,
EPGN, SLC22A5, ATP8B1, FN1, FFAR2, ST8SIA2, PRNP, BTC, MANBA, PKLR, CCR5, TCN1, LALBA, NPPA, PER2, CAMP, VCAM1, TEF, KCNN4, MAOA, SLC5A12, CA7, FGD1, CA2, CBL,
PNOC, PARP1, ATOH1, HLA-C, ISX, FOLH1, UGT2B7, ISL1, PRSS3, SREBF1, NQO1, HK1, AKR1B1, CDH3, SLC4A4, GPR39, TLR3, PMS2, CCL2, GATA4, NR5A2, SMUG1, PRSS58, SLC28A2, EDNRA,
CSN2, CTRL, B3GAT1, SLC7A7, CD36, KCNE3, REG3G, ATP2B1, ITGA4, C1QTNF5, STAT6, PTGDS, STX2, FOXA2, FFAR4, MEP1B, BMI1, DEFA1B, TMEM11, GZMB, STAT3, CTNNB1, GCGR, CTSD, CTRB2,
STK11, VIL1, HPR, HAAO, GLUL, MSI1, LTBR, NR3C1, NKX2-2, PCSK1, APOLD1, AQP10, DEFA1, SREBF2, DEFA4, TNC, HLA-DQA1, HMGB1, CTRB1, KRT18, SLC28A1, APOE, CDKN2A, RER1, HP,
MUC17, KRT19, SLC6A4, CRH, AASDHPPT, MIB1, CALCOCO2, CYP2D6, B2M, LEAP2, KCNMA1, PRF1, PFKM, NOS3, TAC3, LPL, DLG5, NAGS, ADH7, GGT2P, FAAH, CYP2C19, SLCO1B1, SLC5A8, GGT6,
ESR1, OAT, GGTLC1, IL5, HNF1B, BCL2, SLC39A1, KCNQ1, CTNNBIP1, MYO9B, MRPS7, SLC13A2, MYO5A, CDH17, ADM, CES2, MGLL, SLC3A2, REG1B, THY1, GGT5, JAG2, DGAT1, SAA1, GGT7,
TDO2, ITLN1, HLA-DRB1, DEFB1, CLDN2, IL17A, PTPRC, SULT1A2, POR, DEFA3, EPCAM, LRP5, EDN1, IL15, HTR1A, NELFCD, CD40, CD7, HSPD1, CCR6, WNT5A, CNOT2, DDC, NAALADL1, PLA2G10,
DHFR, KRT8, LGR4, DHRS9, SLC26A2, ASS1, PAX6, FNDC3A, SP6, HBA2, PER1, PAOX, KYNU, XPNPEP1, LDLR, CTSC, AQP3, MAOB, SLC7A8, HDC, CYP2D7, PID1, FUT4, KHK, PRKG1,
AGR2, GP2, LRIG1, HLA-B, CASP8, KRTAP1-3, NOCT, PTAFR, SLC2A1, FASN, KMO, LGALS4, MSH6, H3-7, MUC20, BCL2L1, KRTAP1-1, KLF4, SULT1C2, H3-3B, H3-3A, ZG16, PTF1A, CTSB, DBI,
CBS, PIGA, MMUT, PGA3, PGA4, FCGBP, CEACAM1, ITGAL, MYO1A, PGLYRP1, CYP4B1, CD163, CALD1, SLC6A18, IL2RA, INTU, EPHB3, CD86, REN, SRC, SLC6A7, SLC30A5, HBA1, CA1, CALR,
CSF2, CYP4F12, AFP, HAND2, SLC29A2, CDK5RAP1, LRCH3, CEACAM7, RET, GUCA2B, ACO1, IRS2, GC, OPRK1, ASL, SLC2A7, AXIN2, CARD17P, PTGIR, GALNT12, CLEC2B, SFRP5, SCARB2, SEL1L, ALDH1A2,
TLR1, SHH, GHRH, CTSE, ITGB7, NFKBIA, DDI2, IL1RN, OAZ1, ARSH, GIPR, SLC18A3, UBE2D1, TYMS, RETNLB, TIA1, GSG1, SLC7A6, ADGRG4, NOL3, HSD17B6, CYP2C18, NKX6-1, MAPK11, MUTYH,
IDH2, ADGRG7, SLC34A1, ADGRF3, VEGFA, PPP1R14A, PEPD, MYC, ASAH2, TNFRSF1A, B4GALNT2, CCL13, COASY, UGT2B15, LGTN, PLS1, BIRC5, CHRM2, LPGAT1, MOGAT3, SSTR2, ASCL2, ALDH1A1, NKX2-3, C5AR1,
FUT1, CCL28, SLC1A1, FGFR2, ATP7B, PYCR1, CLCA1, ORMDL3, IGF2-AS, MRAP, ABCC1, TBXAS1, PSMG1, BPI, CLEC3A, FGF2, PTEN, AOC3, NAT2, PPP1R12A, SHMT1, EPHX1, NFE2L2, AHR, DMBT1,
SOAT1, MMD, CGN, GATA5, SLC16A10, SLC5A4, ZNF365, TLR6, TRPA1, CTRC, IGLV7-43, F8, LRP6, CTSS, CD19, PC, NKX6-3, PPARD, ABCC8, POMP, PGF, TCF7L2, RAG1, ESAM, SLC19A1,
TBCC, DBH, KLRB1, PNMA2, FOXL1, LPO, NOD1, UCP2, CHGB, CLEC10A, OMD, CCR7, SELPLG, KLB, STX1A, ADORA1, INSR, UGT2B10, CYP2J2, CARTPT, PGLS, BCL6, IL23A, MYH11, OR51E1,
CA3, CYP2A6, HBEGF, MCM2, PREP, CDA, CASD1, SAR1B, P2RX2, GSTP1, MTHFSD, RXRA, IGF2, SELENOS, MGAT4A, NPEPPS, BGLAP, ATP11A, CPS1, KNL1, PGC, TNFSF13B, GSS, MGAT5, NES,
DLL1, MDH2, SRPX2, FOXO1, FZD5, AK6, MUC12, SCTR, BCO1, TGFBR2, ARHGEF12, SMPD1, NGF, NUCB2, F3, TCF7, HIF1A, MDH1, FOXM1, CYLD, IL7R, CTLA4, PCSK2, ELANE, ESR2,
SFRP2, TGFA, SULT1E1, UCN, MGP, BDKRB1, GSAP, AICDA, LEPR, SOCS3, MRPS24, AMD1, SIX2, PIK3C2A, PLA2G6, ITLN2, UGT2B11, IL22, CXCL2, APOA2, RFX6, CCL3, GHR, OPRL1, AQP1,
SLC23A1, TNFSF15, EDNRB, GALR1, IP6K1, BSG, NOS1, SFRP1, PRKG2, CELA3A, CYP2A13, FOLR1, ACSS2, GLI1, CXCL10, NONO, MS4A3, AKR1D1, FOLR2, HLA-DQA2, CETP, RNASEH2B, SSTR4, SELE, REG4,
HES1, ARG1, IFNA1, CDH26, TAS2R1, SLCO4A1, PPT1, TAS2R10, GAL3ST4, TLR7, DNMBP, PRLR, SLC9A8, MGAT1, RAG2, A4GALT, BMPR1A, CD59, AVP, GJA1, RNASE3, HPGD, NTSR1, NR3C2, EIF2AK3,
TICAM2, SLC16A13, TOP1, RPIA, PLB1, SLC44A4, TAS1R2, HOPX, FOLH1B, GH1, SAA2, MMP9, WNT3A, AOX1, MMP1, CD69, TNFRSF1B, ANGPTL4, GALR3, IFITM2, MMP3, LTA, NCF4, CD40LG, MYO5B,
APEH, SLC22A1, RIPK3, RETN, CXCR3, UBXN1, TYMP, PRL, GDNF, MCM7, SLC11A1, BOC, FGF23, IDO1, SORD, SERPINC1, RELA, PPDPF, LTB, PRRC2A, PCSK9, SPINK4, ADH4, CPB2, AURKA,
VWF, PTHLH, MAPK14, SLC16A4, CDK4, AKR1B10, AADAC, SLC22A13, DKK1, EFNB1, MET, POLI, RDX, F9, ABO, CLTRN, INO80E, SFTPD, CS, CLDN25, MALT1, SLC20A2, FFAR3, ADRA1D, NDUFB11,
KCNN3, TPM1, TBX21, THOP1, CLDN10, STAT1, MSN, PROM1, CD38, SLPI, BDKRB2, HLA-DMA, LBP, SLC9A2, AMPD2, UTS2, SLC13A1, RAB2B, ZDHHC19, ARHGEF1, PIDD1, UCN2, MECOM, MTR, REL,
DPYD, PHLDA1, S100A9, NAT1, CGB7, PTGES, MGAT4B, PTGR1, EEA1, GNAS, IP6K2, CGB5, SLC38A5, PTPN2, UCK2, MYLK3, ATIC, OMG, SLC9A1, HMOX2, CHPF2, XBP1, NAALAD2, HMGCS2, AXIN1,
KLF10, ILK, CSN3, RNGTT, CA6, SLC5A7, SPTA1, SPAG7, CSHL1, DEFB113, ERBB2, ANXA2, TERT, DNAJC3, BAAT, UBE4A, CXCL5, CD1D, SLC7A10, SULT1C4, SULT2A1, HPN, CGB3, MMP2, KITLG,
SERPINB6, CGB8, CEACAM20, TOLLIP, TBK1, PRKDC, MTO1, KMT2A, CYP1B1, GAN, SCG2, AOC2, GML, SDC1, MPIG6B, TBP, DGAT2, CASP9, SGK1, HNMT, SLCO2A1, TRPC4, LGALS1, HAND1, LCAT,
CPA5, PROK2, TLR10, MDM2, TIMP1, IGF1R, BMP6, FGF10, CD80, CYP4F8, CA14, SULT4A1, CXCL1, GCNT3, LATS1, DPEP1, PTK6, CCR9, CILK1, TPM3, PROS1, LARS1, WT1, PCYT1A, CYP4F3,
MLANA, CELA2B, ASB11, ALK, ARFRP1, ENTPD7, KCNJ11, IL18, KLK3, MAPK8, ZNRF3, GZMA, CDK2, LY96, FSCN2, SLC25A16, RNF43, SLC19A2, LRP2, P2RX1, IFNG, ZNF213, FSCN1, COG2, ITGB1,
NOG, ARHGEF16, CYP2C8, SLC15A4, ADRB3, TMBIM4, NPPC, LACC1, CR1, TES, HRH4, OXTR, CXCL13, FZD6, ADH1A, PASK, NKX6-2, RAB8A, OLFML1, NMB, SDHA, PTPN11, ANXA5, B3GNT8, SLC16A3,
SLC5A6, ITGB2, SLC27A5, ACP2, ELF3, KLHL23, SLC29A1, RAB14, CREB1, SLCO4C1, SERPINA1, HBD, DEFB104B, CCND2, VIPR1, BMP4, UCK1, HSP90B1, TAS2R7, PAQR7, UCKL1, CA5A, PRKD1, MAPK3, SIGIRR,
ALOX5, SMAD3, TBXA2R, SLC12A1, DUOX2, ACE2, HTR2B, SLC4A10, MLLT1, EGR1, UNG, VIPR2, C3, SND1, HBB, TST, GATA6, MGST3, SCP2, ATF4, ANGPT4, SLC39A14, GJB6, DNM2, IGFBP2,
LGR6, LOX, KCNA1, SLC6A14, IFI30, LUM, RNPEP, DEFB4A, TAS2R9, PCBD1, HOXA9, CEBPD, CX3CR1, HCRTR1, ACSL5, SIRPA, EIF4EBP1, EREG, SSUH2, CA12, CELA2A, LCK, AGPS, DPF1, LMAN1L,
CYP8B1, CYP3A7, ALPK2, TREM1, LTB4R2, FSCN3, CHRNA4, ONECUT1, SLC43A2, TOX, SLC22A8, CHPF, PER3, RIT1, PPIL6, BARX1, LGALS2, SGK3, PPP1R14D, NFIC, UGT2B17, SSTR1, EXOSC10, IGFBP5, CCL21,
NAGA, S100B, SLC10A6, OGDH, CHAF1B, SLC52A3, AQP7, F10, CELF2, CYP2S1, GALR2, FBXO47, RPL13A, HSP90AA1, ZSCAN9, KCNE1, SLCO1C1, SPDEF, CCNE1, RPLP0, NAP1L5, CYB5A, FZD1, BIRC3, MYL12A,
SLC34A3, SLC9A9, GFAP, TFPI, MGST1, CSNK2B, HLA-DQB1, PCSK5, HLA-DQB3, SLC5A9, CCR2, PLAC8, IRAK3, DPEP3, P2RY1, PENK, WNT3, CA8, YBX3, LGALS3, CRHR1, SCD, PRODH, DNMT3B, FAM3B,
SAR1A, CCR3, CXCR5, ADRA2A, MIR192, CXCL9, ADH1B, ADAMTSL3, USH1C, NID1, NBEAL1, CCL5, PRTN3, APP, P2RY2, HMBS, CD27, CD8B, MIF, LAMB2, XYLT2, SSTR5, CPE, PPP1R9A, PON1,
NANP, SIRT1, PLAAT2, C1GALT1C1, TRIM37, SLFN12, CTSG, GALNT10, TELO2, IER5L, ABRA, ALYREF, CALCB, EDN2, FAM53B, DPEP2, MBOAT4, SLC25A20, MUC7, DNASE1, ACO2, SLC15A3, SH2D3C, WNT2B, GAL3ST3,
GKN1, NRG4, CT47A9, AKIRIN2, PTK2B, FGGY, ST3GAL4, AREG, SLC1A4, SEMA4B, PLA2G4C, LMBR1L, ERN2, PITRM1, HTR3E, SPRR2A, PLCB2, GABPB1, ALDH4A1, TRIM40, OSBP2, PDIA3, FAM3D, PPIC, TNFRSF9,
LYPLA1, RAC1, STING1, RAC3, FZD4, H2AC13, H2AC15, COX17, H2AC16, CREG1, TK1, ERP29, HSPA9, ZNF382, AFDN, ZHX2, GAL3ST1, AKR1E2, GPC3, PPP1R15A, TRPC1, TJP3, NAXE, KCNN1, CBFA2T3,
MAP2K3, CYP51A1, GFI1, HSPA1A, ELAVL1, HIBCH, CLPP, TSEN54, RARS2, BBC3, FGF12, AKR7A2, TJP2, SKIL, GRK6, GNPDA2, SCG5, CAPN8, TTC7A, BANF2, ADRA2C, SAP30L, ATG5, LY75, HS3ST1,
LPAR5, SLC39A5, A4GNT, STAG1, FZD8, UBQLN3, FBXO5, NOTO, MAVS, CDC42, LDHAL6B, GRK4, TMEM204, PLCG1, MIRLET7A3, SLC4A5, SMAD7, GRB2, PHF13, DLL4, OSBP, MIP, OAZ2, CIDEB, ALDH3A1,
IL11RA, UPF2, RALB, EID2B, TFIP11, NCK2, HIBADH, CDC6, MOGAT1, FGF20, ATOX1, SPIB, LDHAL6A, PRG1, IER3, CPLX2, JUND, IK, CLDN8, GCC2, HSF1, P4HTM, KRT2, ISG15, C19orf48P,
IGHV5-51, RPS18P12, RAB40AL, CLDN12, PSMC6, SPOCK1, RPS18, PDHX, SLC4A9, SPTLC1, CCND3, ABCC6, SIVA1, STXBP3, RPS11, CBX3, MIR31, PTBP2, CXCR4, PLEK, FAS, MS4A12, MAD2L2, KCP, SULF2,
SIAH2, GGCT, ATG12, RPH3A, CDK6, IL18RAP, TPRG1L, NDFIP2, AQP5, CD276, IGHG1, GCC1, C1RL, GNPDA1, TGFB2, ATP1A4, SACK1H, PNN, RNF112, CRIPT, CD99, SYCE1, HDAC3, CSF1R, CANX,
PSG5, TMSB4X, EXOSC1, EFR3B, DSG1, SULF1, IGIP, NDFIP1, MAP4, HMX2, PMP2, NOX1, PTPRN2, CD24, STX3, EPO, MED28, RP9, DEFB103A, ARL6, HMGCS1, FADS1, TGOLN2, NIT2, ST6GAL1,
PRSS50, ATP5MC2, ATP5MC1, SLC7A1, LAMB3, TMPRSS6, POU2F1, CD1B, CELF1, FDCSP, STX4, GPR176, ATP5MC3, RND3, CXCL12, ASPN, HEBP1, RGMB, MYO1B, PDIA4, RPL27A, SAP30, PSMD4, THEMIS, SMAD2,
GPT2, H4C3, H4C2, H4C1, H4C6, H4C5, H4C4, H4C12, H4C11, H4C9, H4C8, H4C15, PSMA5, H4C14, MS4A1, IL12B, H4C13

Gene list: small intestine
The part of the intestine that lies between the stomach and colon, consists of duodenum, jejunum, and ileum, secretes digestive enzymes, and is the chief site of the absorption of digested nutrients. The proximal portion of the intestine. (BRENDA Tissue and Enzyme Source Ontology, BTO_0000651)
